Organism: Homo sapiens
Source: DSigDB
Evidence: PubChem bioassay activity

Targets (2):
- ABCB1 (ATP binding cassette subfamily B member 1)
- CYP1A2 (cytochrome P450 family 1 subfamily A member 2)

Compound: Carbimazole
